Synaptic term: postsynaptic specialization organization
Species: Homo sapiens
Database: SynGO expert annotations, shown on human orthologs
Identifier: GO:0099084
Parent terms: under postsynapse organization

Genes annotated directly (4):
- AFDN (afadin, adherens junction formation factor): (Cultured neurons, Intact tissue, Over-expression, IP + WB/MSMS, Confocal) PMID 36803960
- CNKSR2 (connector enhancer of kinase suppressor of Ras 2): (Cultured neurons, Non-neuronal tissue, RNAi / shRNA, Over-expression, Antibody, Confocal, IP + WB/MSMS) PMID 32235845; (Cultured neurons, Intact tissue, Over-expression, IP + WB/MSMS, Confocal) PMID 36803960
- INSYN1 (inhibitory synaptic factor 1): (Cultured neurons, Genetic transformation, Over-expression, Confocal, IP + WB/MSMS) PMID 31829939
- MYO9A (myosin IXA): (Intact tissue, Genetic transformation, Electron Microscopy, Whole-cell patch clamp, Field recordings, Western blot) PMID 26834556
